Organism: Macaca mulatta
Source: Gene Ontology annotations
Aspect: molecular function
Evidence codes: IEA electronic annotation

Genes annotated directly (2):
- KYAT1 (kynurenine aminotransferase 1): enables, IEA
- LOC717142: enables, IEA

GO term: L-glutamine:phenylpyruvate transaminase activity
Catalysis of the reaction: 3-phenylpyruvate + L-glutamine = 2-oxoglutaramate + L-phenylalanine.
Identifier: GO:0047316
Synonyms: glutamine-phenylpyruvate aminotransferase activity; glutamine-phenylpyruvate transaminase activity
Parent terms: is a amino acid transaminase activity
